Organism: Homo sapiens
Source: singleCellBase
Tissue: Yolk sac

Markers, PMID 32499656 (2):
CDH5, S100A1

Markers, PMID 32499656 (2):
- GLDN (gliomedin)
- SALL1 (spalt like transcription factor 1)

Markers, PMID 32499656 (3):
CD14, PTPRC, CD33

Cell type: Macrophages, Yolk sac
Subtypes: Macrophages 1; Macrophages 4
Papers: Deciphering human macrophage development at single-cell resolution
